# relaxation of vascular associated smooth muscle

Organism: Rattus norvegicus
Source: Gene Ontology annotations
Aspect: biological process
Evidence codes: IDA direct assay; IEA electronic annotation; ISO sequence orthology; ISS sequence or structural similarity

A negative regulation of smooth muscle contraction resulting in relaxation of vascular smooth muscle. The relaxation is mediated by a decrease in the phosphorylation state of myosin light chain. This can be achieved by removal of calcium from the cytoplasm to the sarcoplasmic reticulum lumen through the action of Ca2+ ATPases leading to a decrease myosin light chain kinase activity, and through calcium-independent pathways leading to a increase in myosin light chain phosphatase activity.

Genes annotated directly (12):
- Kcnma1 (potassium calcium-activated channel subfamily M alpha 1): acts upstream of or within, ISO | involved in, ISO
- Prkg1 (protein kinase cGMP-dependent 1): acts upstream of or within, ISO | involved in, IEA; ISO
- AABR07006724.1: involved in, IEA
- Ins2 (insulin 2): involved in, ISO
- Gucy1a1 (guanylate cyclase 1 soluble subunit alpha 1): acts upstream of or within, ISO
- Irag1 (inositol 1,4,5-triphosphate receptor associated 1): acts upstream of or within, ISO
- Trpv4 (transient receptor potential cation channel, subfamily V, member 4): involved in, ISO
- Mir153 (microRNA 153): involved in, IDA (occurs in mesenteric artery) PMID:27389411
- Sod1 (superoxide dismutase 1): acts upstream of or within, ISO | involved in, ISS
- Adora2b (adenosine A2B receptor): acts upstream of or within, ISO
- Trpc1 (transient receptor potential cation channel, subfamily C, member 1): involved in, ISO
- Rgs2 (regulator of G-protein signaling 2): involved in, IEA; ISO

Identifier: GO:0060087
Synonyms: relaxation of vascular smooth muscle; vascular smooth muscle relaxation
Parent terms: is a relaxation of smooth muscle; is a negative regulation of smooth muscle contraction; part of vasodilation
